GCN2-mediated signaling
Bos taurus, Gene Ontology annotations

A series of reactions in which a signal is passed on to downstream proteins within the cell via GCN2 (also known as EIF2AK4), an intracellular protein kinase that is activated by stress signals, such as amino acid starvation.

Identifier: GO:0140469
Synonyms: EIF2AK4-mediated signaling
Parent terms: is a integrated stress response signaling
Aspect: biological process
Evidence codes: IBA biological aspect of ancestor; IEA electronic annotation; ISS sequence or structural similarity

Genes annotated directly (2):
- IMPACT (impact RWD domain protein): involved in, ISS; IBA
- EIF2AK4 (eukaryotic translation initiation factor 2 alpha kinase 4): involved in, IEA
